# ZNF76 (zinc finger protein 76)

Organism: Homo sapiens
Source: ChEA3 tissue library, breast
Content: genes co-expressed with the factor in samples of this tissue

Co-expressed genes (300):
RING1, SGSM2, PTOV1, DTX3, ACBD4, SYMPK, ZNF276, ZNF692, PCED1A, NUTF2P6, PPP6R1, APBB3, TYK2, AP1G2, EBF4, CUL9, HDAC6, VWA2, PRSS45P, RP3-388M5.8, RGL2, ZNF862, SELENOO, POLR2J2, TSPOAP1,
PHF1, PHLDB3, TEAD3, KAT2A, CCHCR1, GMIP, MAN2C1, ZMIZ2, PIDD1, RP11-455J15.1, HSF4, RETREG2, AGAP6, OPRL1, CLASRP, INSYN2B, UCKL1, RIN3, JUND, ILF3, SKIC2, CTD-2021A8.3, CLCN7, SPPL2B, RTL3,
RP11-346J10.2, BCS1L, TSC2, FOXS1, PRSS44P, BAG6, WDR6, CTD-2230M5.3, RP11-419N10.5, TRBV5-8, TMEM175, PILRB, WASH2P, TRBV12-2, LINC00265-3P, RP11-713P14.1, MLN, WDR90, EHMT2, TFAP2E, RPSAP6, SLC25A1P3, RP11-750I4.2, CTC-459F4.7, MTCL1P1,
STK36, RP11-109N23.1, CEACAMP1, ARAFP1, CTB-83J4.3, RPL7L1P7, NUTF2P2, ELK1, SLC2AXP1, RP11-101E5.2, AC009892.5, RP11-529O20.2, RP11-524L6.3, EIF4E2P1, RP11-612J15.3, RP11-467P22.5, SMIM23, RFPL4AP5, DUSP12P1, OR4B2P, CRYGA, HCG19P, IGHVII-51-2, CDRT15P5, SSU72L3,
RP11-104D21.1, CER1, CCNL2P1, IL17A, SNRNP70, POLD2P1, ARHGAP9, MAPK8IP3, CENPVL3, AC097359.2, RP11-107P7.2, AC079325.5, NEURL4, RP13-225O21.5, RP11-149P14.1, ATF6B, AC007253.1, OR4C15, AC024082.3, EEF1GP6, RP11-185N2.1, EIF4BP1, CTB-47B8.5, UBL5P3, CPT1B,
CUL7, VN1R34P, DCAF15, TAFAZZIN, WASH7P, OR4A13P, XXBAC-BPGBPG34I8.1, GGA1, FAM156B, DMAP1, TNK2, RP11-60C6.5, RP11-744K17.3, IDUA, DMPK, IRF3, PPP1R16A, ATP13A1, UTF1, MZF1, RP11-109N23.6, ACTN4P1, UNC93A, PIGQ, MTMR9LP,
RP5-849H19.2, BRD7P5, CHKB-CPT1B, RP11-61D1.3, THOC6, FAM86GP, AC008984.5, GSDMD, TAF1C, TPMTP4, OR2A15P, KNDC1, HMGN2P41, INCA1, YJU2B, FERD3L, CST8, ZNF142, GABBR1, NOS2P2, NOXA1, APLNR, AKAP14, ZSCAN18, ZFTRAF1,
SSU72L4, RP11-448N11.1, LZTR1, CTB-52I2.3, XIRP1, LRCH4, TBC1D17, KRTAP13-5P, RHOT2, TTC24, RP11-983C2.1, AGAP9, TTLL3, CPXCR1, HEXIM1, AL591704.9, RP11-82K18.2, SPATA31A6, TCIRG1, MED25, AC105052.1, TRMT2A, ECHDC2, WASHC1, RP11-7G12.2,
RP11-132J14.3, OR1AA1P, RP11-25J3.2, GOLGA8UP, OR4F8P, NPIPB3, NPIPA1, FASTK, OR52E3P, ELOCP23, PNKP, IFNL3P1, RP11-656A10.1, SLAMF6P1, GUSBP8, ARHGAP33, ANKRD34B, IGHV8-51-1, RHPN1, RP11-169D4.3, TJAP1, TMEM198B, WASH3P, RP11-241N4.2, MATCAP1,
CTD-2526L21.2, HEXD, DEFB135, GOLGA8G, HDAC10, OR5AO1P, TUBGCP6, FAAP100, CTC-457E21.4, FAM193B, TELO2, RTEL1-TNFRSF6B, OR10G9, RP11-701B6.1, RBMX2P1, CDK5RAP3, CTD-2331H12.5, AGAP4, OR2J4P, RNF31, AC138969.4, KRT16P1, WBP1, MYO15B, POLM,
ARRB2, GIGYF1, RPS10P21, RP11-1259L22.2, RP11-45P15.2, RP11-98L5.4, CTC-457E21.5, MIB2, ZBTB48, VN1R8P, MAU2, TNFRSF14, PPP1R12C, RUSF1, XAB2, RP11-493E3.2, ANAPC2, SHARPIN, TMEM259, RP11-40H20.5, D2HGDH, TIMP4, PRR36, CLK2, MYL5,
CH17-60O17.1, GOLGA8F, CSAD, RP11-274B21.3, INTS11, NISCH, MRPL51P2, RPL21P8, MAST2, PSMA8, C1orf159, BIN2P2, RP11-524L6.2, DEFA11P, AC083760.1, THPO, RPL7P52, METTL25B, SIX5, ARFGAP1, LBX2, INO80E, USP21, FLII, OR4C16
